Set: myh3
Organism: Homo sapiens
Source: Harmonizome dataset GeneRIF Biological Term Annotations
Set type: biological term
Association: gene-biological term associations from literature-supported statements describing functions of genes
Measurement: association by literature curation
myosin, heavy chain 3, skeletal muscle, embryonic. Myosin is a major contractile protein which converts chemical energy into mechanical energy through the hydrolysis of ATP. Myosin is a hexameric protein composed of a pair of myosin heavy chains (MYH) and two pairs of nonidentical light chains. This gene is a member of the MYH family and encodes a protein with an IQ domain and a myosin head-like domain. Mutations in this gene have been associated with two congenital contracture (arthrogryposis) syndromes, Freeman-Sheldon syndrome and Sheldon-Hall syndrome. [provided by RefSeq, Jul 2008] (NCBI Entrez Gene Database, 4621)

Genes (4):
- MYH3 (myosin heavy chain 3)
- TNNI2 (troponin I2, fast skeletal type)
- TNNT3 (troponin T3, fast skeletal type)
- TPM2 (tropomyosin 2)
